microRNA set: cation channel complex (GO:0034703)
Species: Mus musculus
Database: miEAA, GO Annotations indirect mature

microRNAs (48):
mmu-let-7b-5p, mmu-miR-101c, mmu-miR-129-1-3p, mmu-miR-129-2-3p, mmu-miR-139-5p, mmu-miR-150-5p, mmu-miR-181b-5p, mmu-miR-1896, mmu-miR-1971, mmu-miR-1981-5p, mmu-miR-200a-3p, mmu-miR-200b-3p, mmu-miR-26a-5p, mmu-miR-3064-5p, mmu-miR-3083-5p, mmu-miR-3085-3p, mmu-miR-3094-5p, mmu-miR-3110-5p, mmu-miR-329-3p, mmu-miR-340-5p, mmu-miR-344d-3p, mmu-miR-344e-3p, mmu-miR-3473b, mmu-miR-362-3p, mmu-miR-410-3p,
mmu-miR-425-5p, mmu-miR-451a, mmu-miR-466d-5p, mmu-miR-466f-3p, mmu-miR-466i-5p, mmu-miR-466k, mmu-miR-466l-5p, mmu-miR-466n-5p, mmu-miR-466q, mmu-miR-467f, mmu-miR-489-3p, mmu-miR-5125, mmu-miR-5127, mmu-miR-542-5p, mmu-miR-667-3p, mmu-miR-669a-5p, mmu-miR-669c-3p, mmu-miR-669f-5p, mmu-miR-669l-5p, mmu-miR-669p-5p, mmu-miR-673-5p, mmu-miR-697, mmu-miR-878-3p
